# 4-hydroxybenzoate polyprenyltransferase activity

Organism: Candida albicans SC5314
Source: Gene Ontology annotations
Aspect: molecular function
Evidence codes: IBA biological aspect of ancestor

Catalysis of the reaction: 4-hydroxybenzoate + an all-trans-polyprenyl diphosphate = a 4-hydroxy-3-all-trans-polyprenylbenzoate + diphosphate.

Genes annotated directly (1):
- CAALFM_CR10600CA (4-hydroxybenzoate octaprenyltransferase): enables, IBA

Identifier: GO:0008412
Synonyms: 4-HB polyprenyltransferase activity; para-hydroxybenzoate transferase activity; para-hydroxybenzoate-polyprenyl diphosphate transferase activity; para-hydroxybenzoate:polyprenyltransferase activity; PHB polyprenyl diphosphate transferase activity
Parent terms: is a prenyltransferase activity
